# cell membrane physiology variant

Organism: Caenorhabditis elegans
Source: WormEnrichr library Phenotype AutoRIF
Set type: genes linked to the term through PubMed papers that mention both

Genes (16):
aex-3 C42C1.9 C56E6.2 epi-1 glr-1 igdb-2 mak-2 mec-10 mec-4 rpm-1 sel-12 snx-3 sol-1 sol-2 unc-115 unc-52
